Organism: Gallus gallus
Source: Gene Ontology annotations
Aspect: biological process
Evidence codes: IEA electronic annotation

Genes annotated directly (2):
- PDK4 (pyruvate dehydrogenase kinase 4): involved in, IEA
- MLYCD (malonyl-CoA decarboxylase): involved in, IEA

Further genes annotated to more specific terms (13):
A0A8V0YJ50, ABCB11, ABCD2, ACACB, APPL2, LOC101750560, LOC107051846, LONP2, PPARA, SIRT4, SOX9, TWIST1, TYSND1

GO term: regulation of fatty acid oxidation
Any process that modulates the frequency, rate or extent of fatty acid oxidation.
Identifier: GO:0046320
Parent terms: is a regulation of fatty acid metabolic process
Regulates: regulates fatty acid oxidation
Child terms with annotated genes: regulation of fatty acid beta-oxidation (9); positive regulation of fatty acid oxidation (7); negative regulation of fatty acid oxidation (4)
